Organism: Homo sapiens
Source: Human Phenotype Ontology gene annotations

Genes with this phenotype in their diseases (1):
- AMOTL1 (angiomotin like 1): craniofaciocardiohepatic syndrome (OMIM:621192, 1/1)

Phenotype: Fetal choroid plexus cysts
Fetal choroid plexus cysts (CPCs) are sonographically discrete, small cysts found in the choroid plexus within the lateral cerebral ventricles of the developing fetus at 14 to 24 weeks gestation. Imaging of the choroid plexus is performed in the transverse plane of the fetal head at the same level that the lateral cerebral ventricle is evaluated. The choroid plexus should be inspected bilaterally for the presence of cysts. The size of CPCs is not of clinical relevance (PMID:16100637).
Identifier: HP:0011426
Synonyms: Foetal choroid plexus cysts
Parent terms: is a Fetal ultrasound soft marker; is a Abnormal fetal central nervous system morphology
